# RNA polymerase I core binding

Organism: Macaca mulatta
Source: Gene Ontology annotations
Aspect: molecular function
Evidence codes: IEA electronic annotation

Binding to a RNA polymerase I core enzyme, a multisubunit eukaryotic nuclear RNA polymerase typically composed of seventeen subunits.

Genes annotated directly (1):
- ERBB2 (erb-b2 receptor tyrosine kinase 2): enables, IEA

Identifier: GO:0001042
Parent terms: is a RNA polymerase core enzyme binding
